OAW-42
Homo sapiens, Harmonizome dataset COSMIC Cell Line Gene CNV Profiles

disease: cystoadenocarcinoma (Cell Line Ontology, CLO_0008229)

Set type: cell line
Association: gene-cell line associations by copy number variation of gene across cell lines
Measurement: copy number variation by microarray

High copy number (4):
SYN2, TIMP4, TSEN2, PPARG
